Jansen's metaphyseal chondrodysplasia
Homo sapiens, Rat Genome Database disease ontology annotations

A metaphyseal dysplasia that has material basis in mutation in PTH receptor which results in short-limbed dwarfism.

Identifier: DOID:0080020
Synonyms: Jansen disease; Jansen metaphyseal chondrodysplasia; Jansen metaphyseal dysostosis; Jansen type metaphyseal chondrodysplasia; metaphyseal chondrodysplasia Murk Jansen type
Parent terms: is a autosomal dominant disease; is a metaphyseal dysplasia
Evidence codes: EXP inferred from experiment; IAGP association of genotype and phenotype

Genes annotated directly (1):
- PTH1R (parathyroid hormone 1 receptor): EXP from CTD; IAGP from ClinVar; IAGP from OMIM; 4 more
